Organism: Homo sapiens
Source: miEAA, miRTarBase mature

microRNAs (6):
hsa-let-7d-5p, hsa-miR-124-3p, hsa-miR-124-5p, hsa-miR-196a-5p, hsa-miR-335-5p, hsa-miR-93-5p

microRNA set: NR4A1
